Organism: Saccharomyces cerevisiae S288C
Source: Gene Ontology annotations
Aspect: cellular component
Evidence codes: IBA biological aspect of ancestor; IDA direct assay; IPI physical interaction

Genes annotated directly (3):
- ESA1: part of, IDA PMID:12782659; IPI PMID:21984211
- YNG2: part of, IDA PMID:12782659; IPI PMID:21984211
- EPL1 (Epl1p): part of, IDA PMID:12782659; IPI PMID:21984211; IBA

Further genes annotated to more specific terms (3):
SAS4, SAS2, SAS5

GO term: piccolo histone acetyltransferase complex
A heterotrimeric H4/H2A histone acetyltransferase complex with a substrate preference of chromatin over free histones. It contains a subset of the proteins found in the larger NuA4 histone acetyltransferase complex; for example, the S. cerevisiae complex contains Esa1p, Yng2p, and Epl1p.
Identifier: GO:0032777
Parent terms: is a protein-containing complex
Child terms with annotated genes: SAS acetyltransferase complex (3)
